Organism: Homo sapiens
Source: ChEA3 tissue library, muscle
Content: genes co-expressed with the factor in samples of this tissue

Co-expressed genes (300):
FOXJ1, PLA2G12B, NHLH1, NPBWR1, CRYBA4, TUBB8P7, DHDH, FMR1NB, CRYBB2, ALOXE3, TMEM95, OC90, CIR1P2, TEX19, EVPLL, LL0XNC01-16G2.1, LGI3, NLRP7, HCG4P8, HTR3C, OR7E35P, TEKT1, RP11-751L19.1, CCDC187, TIGD3,
HLA-G, RP11-529A4.12, TNK1, CABP2, DMRTB1, RPS5P7, CHRNA2, SERPINC1, KRTAP10-7, CFAP144P1, RP1-102G20.2, NANOS2, U82695.5, AP000593.5, KRTAP10-4, HSPD1P10, RP1-37N7.5, HSPA6, CRLF2, OR14I1, VCX3A, PNLDC1, XRCC6P1, OR7E11P, THOC6,
DNAI2, TPSP2, TCERG1L, ATP2B3, HMGB1P26, TRIML2, VCX, DNMT3L, ACSM1, RP11-505O17.1, DEDD2, PRSS29P, CFAP53, TARM1, MYLKP1, RP11-358N4.3, KRT78, KRT18P3, RIPPLY1, KRTAP10-3, NUDC, TUBB8P8, PRR30, AP000648.6, ERICH5,
TUBB8, ZFAND2A, DRD5, MRGPRX2, TEKT3, PRSS55, EDN2, NSG2, RP11-720N19.1, DHX34, CD1A, GLOD5, RLN3, DNAAF3, IMPDH1P10, TMPRSS9, HSPH1, GALNT9, HSPA7, SERINC4, IFNL2, AC114814.2, CRYBG2, MTND4P24, ASCL1,
KRT18P16, RP11-358N4.6, STIP1, IGBP1P4, RCC2P3, KRTAP19-5, BTN1A1, RP11-434D2.11, PRM1, GLT6D1, TULP2, DNAH17, RSRC2, LHX8, PUDPP3, APOA2, MTND5P11, GARIN3, SSTR3, SCGB1D4, CRYBB1, PPP1R15A, RP11-616M22.9, SLC25A41, SSX4,
SSX4B, RSPH10B2, VSTM1, CTB-60E11.11, AC226119.4, OTX2, TRIM64DP, F2, MMP25, CFAP57, IL31, GIP, ASPHD2, MAEA, MEF2B, NAP1L4P2, PLK5, LELP1, RP11-309L24.6, LACTBL1, KRT8P23, ZBTB46, MGAT5B, TNN, PRSS1,
CARD11, RND1, OPN1MW2, PPP1R17, CIMIP1, TAF7L, C9orf57, TNP2, ARL14, FAM90A1, RP6-43L17.1, ASNSP6, HSPA1L, ZNRF4, TMPOP1, SLC25A5P4, ASGR1, NANOS3, RP11-10A2.1, PNOC, SLC22A1, TRIML1, OR6D1P, UNC93A, AMYP1,
CTC-661I16.2, APOA1, HNF1B, AL590235.1, TTR, IL20, KPNA7, AFP, DEFB123, FEZF1, C7orf57, STOML3, SALL3, CHORDC1, PGBP, MOGAT2, TF, SHH, KRT19, RP11-504E21.1, C4orf50, BFSP1, RP11-807H22.5, SLC2A14, AHSG,
UBE2V1P4, SERPINA7, RP11-157F24.1, CFAP43, ACTRT2, C2orf78, FBXL14, CEACAMP3, NPVF, RP6-43L17.2, PROZ, SELPLG, MAS1, SLC2A1, ADCY10, RBM22P2, PFKFB4, GSTA2, TSPYL2, RP11-149P14.1, PDZK1, MEIOSIN, RP11-599B13.9, TEX14, SYT3,
KLK6, CRB3, PHYHIP, KRT18P48, RAB17, NECAB2, SLC2A3, FOXA3, DIABLO, WAS, DUSP5P2, STX3, ZFR2, ASGR2, ARID3B, PCNPP3, PRSS3P2, VCX3B, SLC39A12, FBXO47, FGG, NPIPB7, CACYBP, RHNO1, POU2F2,
TCP11X1, CTD-2613O8.1, CST5, DRC1, HPX, SYT5, MFAP1P1, APOC3, FNDC9, GRHL3, KRT18, VTN, RP11-134L4.2, PRKCZ, WNT3A, EPO, SERPINB9, KRT8, HSPE1, ORC6, FGA, RANGAP1, PRKD2, MYO5B, KRTAP24-1,
RP11-665C14.1, TAF7, CHRNA4, FGB, SLC22A7, RAX, IFNA2, RAB38, RHPN2, GRM8, RP11-89B16.2, OLFM3, ADCY8, HSPA4L, RCOR2, CGN, OR7E106P, SERPINF2, TNFRSF12A, KCNN1, KCNK18, MTCO3P22, NEK11, SPINDOC, TUBB2B

Transcription factor: LHX5 (LIM homeobox 5)
